Organism: Homo sapiens
Source: miEAA, NPInter mature

microRNAs (1):
hsa-miR-106a-3p

microRNA set: RP11-67L3.6
